# Abnormal Nasal Morphology

Organism: Homo sapiens
Source: Harmonizome dataset DisGeNET Gene-Disease Associations
Set type: disease
Association: gene-disease associations curated from genetic association studies
Measurement: genetic association by data aggregation from genome-wide association and other genetic association studies

This is a category for overall abnormal morphology that may be replaced later with more exact descriptions. (Human Phenotype Ontology, HP_0005105)

Genes (34):
- ERCC1 (ERCC excision repair 1, endonuclease non-catalytic subunit)
- ERCC6 (ERCC excision repair 6, chromatin remodeling factor)
- MASP1 (MBL associated serine protease 1)
- IRF6 (interferon regulatory factor 6)
- AHSG (alpha 2-HS glycoprotein)
- GATA5 (GATA binding protein 5)
- NKX2-5 (NK2 homeobox 5)
- JAG1 (jagged canonical Notch ligand 1)
- GATA6 (GATA binding protein 6)
- BNC2 (basonuclin zinc finger protein 2)
- GATA4 (GATA binding protein 4)
- COL1A1 (collagen type I alpha 1 chain)
- ERCC5 (ERCC excision repair 5, endonuclease)
- COLEC11 (collectin subfamily member 11)
- PIK3R2 (phosphoinositide-3-kinase regulatory subunit 2)
- NKX2-6 (NK2 homeobox 6)
- GJA5 (gap junction protein alpha 5)
- COLEC10 (collectin subfamily member 10)
- COL5A1 (collagen type V alpha 1 chain)
- CCND2 (cyclin D2)
- ZFPM2 (zinc finger protein, FOG family member 2)
- NECTIN1 (nectin cell adhesion molecule 1)
- TBX1 (T-box transcription factor 1)
- MCOLN1 (mucolipin TRP cation channel 1)
- AKT3 (AKT serine/threonine kinase 3)
- GDF1 (growth differentiation factor 1)
- COL5A2 (collagen type V alpha 2 chain)
- CITED2 (Cbp/p300 interacting transactivator with ED-rich tail 2)
- SF3B4 (splicing factor 3b subunit 4)
- ITGB6 (integrin subunit beta 6)
- ERCC2 (ERCC excision repair 2, TFIIH core complex helicase subunit)
- TWIST2 (twist family bHLH transcription factor 2)
- MSX1 (msh homeobox 1)
- TP63 (tumor protein p63)

Link: https://www.disgenet.org/browser/0/1/0/C4025252
